Disease: diphthamide deficiency syndrome 1
Species: Xenopus laevis
Database: Alliance of Genome Resources disease annotations
Description: A diphthamide deficiency syndrome that has material basis in homozygous or compound heterozygous mutation in the DPH1 gene on chromosome 17p13.3.
Identifier: DOID:0070477
Synonyms: DEDSSH1; developmental delay with short stature, dysmorphic facial features, and sparse hair 1; developmental delay with short stature, dysmorphic features, and sparse hair; DPH1-RELATED CONDITION; DPH1 syndrome; Loucks-Innes syndrome
Parent terms: is a diphthamide deficiency syndrome; is a syndrome; is a Growth Disorders; is a Psychomotor Disorders; is a Craniofacial Abnormalities
Evidence codes: IEA electronic annotation

Associated genes (1):
- dph1.L (diphthamide biosynthesis 1 L homeolog): implicated via orthology, IEA based on DPH1 (Hsa)
